maltodextrin transmembrane transporter activity
Escherichia coli K-12, Gene Ontology annotations

Enables the transfer of maltodextrin, any polysaccharide of glucose residues in beta-(1,4) linkage, from one side of a membrane to the other.

Identifier: GO:0042958
Parent terms: is a dextrin transmembrane transporter activity
Aspect: molecular function
Evidence codes: IDA direct assay; IEA electronic annotation

Genes annotated directly (1):
- lamB (maltose outer membrane channel/phage lambda receptor protein): enables, IDA PMID:6444720; IEA
